Organism: Homo sapiens
Source: Alliance of Genome Resources disease annotations
Evidence codes: IAGP association of genotype and phenotype; IEA electronic annotation

Associated genes (1):
- RLBP1 (retinaldehyde binding protein 1): implicated via orthology, IEA based on rlbp1a (Dre) | implicated, IAGP

Disease: Newfoundland cone-rod dystrophy
A cone-rod dystrophy that has material basis in homozygous or compound heterozygous mutation in the RLBP1 gene on chromosome 15q26.
Identifier: DOID:0111015
Synonyms: NFRCD
Parent terms: is a cone-rod dystrophy; is a retinitis pigmentosa
